# abnormal ovarian folliculogenesis

Organism: Mus musculus
Source: Mouse Genome Informatics, Mammalian Phenotype annotations of single-gene genotypes

atypical formation or failure to form the spherical ovum in the ovary

Genes whose perturbation gives this phenotype (36):
- Fancg (Fanconi anemia, complementation group G): Fancg<tm1Faw>/Fancg<tm1Faw> PMID:11823446; Fancg<tm1Ada>/Fancg<tm1Ada> PMID:11719385
- Otx1 (orthodenticle homeobox 1): Otx1<tm1Asim>/Otx1<tm1Asim> PMID:9477321
- Gclm (glutamate-cysteine ligase, modifier subunit): Gclm<tm1Tjka>/Gclm<tm1Tjka> PMID:26083875
- Bax (BCL2-associated X protein): Bax<tm1Sjk>/Bax<tm1Sjk> PMID:9988273
- Bmp15 (bone morphogenetic protein 15): Bmp15<tm1Zuk>/Bmp15<tm1Zuk> PMID:11376106
- Ccnd2 (cyclin D2): Ccnd2<tm1Wbg>/Ccnd2<tm1Wbg> PMID:8945475
- Ahr (aryl-hydrocarbon receptor): Ahr<tm1Bra>/Ahr<tm1Bra> PMID:12606443
- Esr1 (estrogen receptor 1 (alpha)): Esr1<tm1.1Mma>/Esr1<tm1.1Mma> PMID:10976058
- Zcwpw1 (zinc finger, CW type with PWWP domain 1): Zcwpw1<em1Kliu>/Zcwpw1<em1Kliu> PMID:31453335
- Cyp27b1 (cytochrome P450, family 27, subfamily b, polypeptide 1): Cyp27b1<tm1Dgo>/Cyp27b1<tm1Dgo> PMID:11416220
- Zp3 (zona pellucida glycoprotein 3): Zp3<tm1Dean>/Zp3<tm1Dean> PMID:8787763; Zp3<tm1Pmw>/Zp3<tm1Pmw> PMID:9476659
- Mlh1 (mutL homolog 1): Mlh1<tm1Lisk>/Mlh1<tm1Lisk> PMID:8673133
- Ube3a (ubiquitin protein ligase E3A): Ube3a<tm1Alb>/Ube3a<tm1Alb> PMID:11756548
- Kitl (kit ligand): Kitl<Sl-con>/Kitl<+> PMID:7533739
- Gdf9 (growth differentiation factor 9): Gdf9<tm1Zuk>/Gdf9<tm1Zuk> PMID:8849725
- Chst3 (carbohydrate sulfotransferase 3): Chst3<tm1Tmu>/Chst3<tm1Tmu> PMID:23118208
- Star (steroidogenic acute regulatory protein): Star<tm1Klp>/Star<tm1Klp> PMID:10976923
- Aqp8 (aquaporin 8): Aqp8<tm1Ask>/Aqp8<tm1Ask> PMID:21117174
- Gpr149 (G protein-coupled receptor 149): Gpr149<tm1.1Zuk>/Gpr149<tm1.1Zuk> PMID:19887567
- Sox3 (SRY (sex determining region Y)-box 3): Sox3<tm1.1Lja>/Sox3<tm1.1Lja> PMID:14585968
- Irs2 (insulin receptor substrate 2): Irs2<tm1.1With>/Irs2<tm1.1With> PMID:17329594
- Eef2k (eukaryotic elongation factor-2 kinase): Eef2k<tm1Agry>/Eef2k<tm1Agry> PMID:24582807
- Foxo3 (forkhead box O3): Foxo3<tm1.1Rdp>/Foxo3<tm1.1Rdp> PMID:12855809; Foxo3<Gt(XAO26)Byg>/Foxo3<Gt(XAO26)Byg> PMID:15308101
- Zglp1 (zinc finger, GATA-like protein 1): Zglp1<tm1Eem>/Zglp1<tm1Eem> PMID:16982049
- Sfrp4 (secreted frizzled-related protein 4): Sfrp4<tm1.1Boer>/Sfrp4<tm1.1Boer> PMID:30942852
- Csf1 (colony stimulating factor 1 (macrophage)): Csf1<op>/Csf1<op> PMID:8788202
- Gas2 (growth arrest specific 2): Gas2<tm1(GFP/cre/ERT2)Pzg>/Gas2<tm1(GFP/cre/ERT2)Pzg> PMID:27734842
- Abhd2 (abhydrolase domain containing 2): Abhd2<em1Lshko>/Abhd2<em1Lshko> PMID:34568325
- Figla (folliculogenesis specific basic helix-loop-helix): Figla<tm1Dean>/Figla<tm1Dean> PMID:11023867
- Prdm9 (PR domain containing 9): Prdm9<tm1Ymat>/Prdm9<tm1Ymat> PMID:16292313
- Lfng (LFNG O-fucosylpeptide 3-beta-N-acetylglucosaminyltransferase): Lfng<tm1Rjo>/Lfng<tm1Rjo> PMID:15659488
- Fshr (follicle stimulating hormone receptor): Fshr<tm1Saco>/Fshr<tm1Saco> PMID:9811848; Fshr<tm1Saco>/Fshr<+> PMID:12135868
- Apc (APC, WNT signaling pathway regulator): Apc<Min>/Apc<+> PMID:11215675
- Kit (Kit proto-oncogene receptor tyrosine kinase): Kit<tm1Alf>/Kit<+> PMID:11226047
- Zp1 (zona pellucida glycoprotein 1): Zp1<tm1Dean>/Zp1<tm1Dean> PMID:10433913
- Sh2b1 (SH2B adaptor protein 1): Sh2b1<tm1Ayos>/Sh2b1<tm1Ayos> PMID:11940664

Further genes annotated to more specific terms (77):
- Vgf (VGF nerve growth factor inducible)
- Tnfaip6 (tumor necrosis factor alpha induced protein 6)
- Nr2c2 (nuclear receptor subfamily 2, group C, member 2)
- Trip13 (thyroid hormone receptor interactor 13)
- Ptx3 (pentraxin related gene)
- Taf4b (TATA-box binding protein associated factor 4b)
- Efna5 (ephrin A5)
- Lhx8 (LIM homeobox protein 8)
- Gnrh1 (gonadotropin releasing hormone 1)
- Fads2 (fatty acid desaturase 2)
- Foxc1 (forkhead box C1)
- Wt1 (WT1 transcription factor)
- Lhcgr (luteinizing hormone/choriogonadotropin receptor)
- Mcm8 (minichromosome maintenance 8 homologous recombination repair factor)
- Fzd1 (frizzled class receptor 1)
- Pabpc1l (poly(A) binding protein, cytoplasmic 1-like)
- Sod1 (superoxide dismutase 1, soluble)
- Lats1 (large tumor suppressor)
- Hmmr (hyaluronan mediated motility receptor (RHAMM))
- Sohlh1 (spermatogenesis and oogenesis specific basic helix-loop-helix 1)
- Ptk2b (PTK2 protein tyrosine kinase 2 beta)
- E330023G01Rik (RIKEN cDNA E330023G01 gene)
- Tbpl2 (TATA box binding protein like 2)
- Syce3 (synaptonemal complex central element protein 3)
- Fanca (Fanconi anemia, complementation group A)
- Wdr11 (WD repeat domain 11)
- Ybx2 (Y box protein 2)
- Cga (glycoprotein hormones, alpha subunit)
- Uchl1 (ubiquitin carboxy-terminal hydrolase L1)
- Fshb (follicle stimulating hormone beta)
- Scai (suppressor of cancer cell invasion)
- Ptgs2 (prostaglandin-endoperoxide synthase 2)
- Fos (Fos proto-oncogene, AP-1 transcription factor subunit)
- Ewsr1 (Ewing sarcoma breakpoint region 1)
- Slx4 (SLX4 structure-specific endonuclease subunit)
- Bmpr1b (bone morphogenetic protein receptor, type 1B)
- Kl (klotho)
- Npc1 (NPC intracellular cholesterol transporter 1)
- Helq (helicase, POLQ-like)
- Prkaa1 (protein kinase, AMP-activated, alpha 1 catalytic subunit)
- Sohlh2 (spermatogenesis and oogenesis specific basic helix-loop-helix 2)
- Vdr (vitamin D (1,25-dihydroxyvitamin D3) receptor)
- Gnrhr (gonadotropin releasing hormone receptor)
- Ntrk2 (neurotrophic tyrosine kinase, receptor, type 2)
- Crybb2 (crystallin, beta B2)
- Cpeb3 (cytoplasmic polyadenylation element binding protein 3)
- Cyp19a1 (cytochrome P450, family 19, subfamily a, polypeptide 1)
- Arid5b (AT-rich interaction domain 5B)
- Il33 (interleukin 33)
- Fancc (Fanconi anemia, complementation group C)
- Nhlh2 (nescient helix loop helix 2)
- Aqp4 (aquaporin 4)
- Immp2l (IMP2 inner mitochondrial membrane peptidase-like (S. cerevisiae))
- Smad3 (SMAD family member 3)
- Stra8 (stimulated by retinoic acid gene 8)
- Ptger2 (prostaglandin E receptor 2 (subtype EP2))
- Ambp (alpha 1 microglobulin/bikunin precursor)
- Ghr (growth hormone receptor)
- Cdkn1b (cyclin dependent kinase inhibitor 1B)
- Foxl2 (forkhead box L2)
- Nobox (NOBOX oogenesis homeobox)
- Fancl (Fanconi anemia, complementation group L)
- Gja1 (gap junction protein, alpha 1)
- Spo11 (SPO11 initiator of meiotic double stranded breaks)
- Egr1 (early growth response 1)
- Ggt1 (gamma-glutamyltransferase 1)
- Lhb (luteinizing hormone beta)
- Kiss1 (KiSS-1 metastasis-suppressor)
- Tmco1 (transmembrane and coiled-coil domains 1)
- Cebpb (CCAAT/enhancer binding protein beta)
- Kiss1r (KISS1 receptor)
- Csf2 (colony stimulating factor 2 (granulocyte-macrophage))
- Atr (ataxia telangiectasia and Rad3 related)
- Vrk1 (vaccinia related kinase 1)
- Rfwd3 (ring finger and WD repeat domain 3)
- Prokr2 (prokineticin receptor 2)
- Esr2 (estrogen receptor 2 (beta))

Identifier: MP:0001130
Synonyms: abnormal ovary folliculogenesis
Parent terms: is a abnormal ovarian follicle morphology
Child terms with annotated genes: impaired ovarian folliculogenesis (59); absent mature ovarian follicles (37); increased follicle recruitment (3); abnormal cumulus expansion (8)
